RNA polymerase II core promoter sequence-specific DNA binding (GO:0000979)
Rattus norvegicus, miEAA, GO Annotations indirect mature

microRNAs (3):
- rno-miR-21-5p
- rno-miR-27a-5p
- rno-miR-29a-3p
